OMIM Gene-Disease Associations
Organism: Homo sapiens
Source: Harmonizome
Disease- or phenotype-causing gene mutations for heritable human diseases or phenotypes curated from biomedical publications

{vascular disease, susceptibility to}: MTHFR
{biliary cirrhosis, primary, 3}: PBC3
arterial calcification, generalized, of infancy, 2: ABCC6
{autism susceptibility 15}: CNTNAP2
left ventricular noncompaction 10: MYBPC3
corneal endothelial dystrophy 1, autosomal dominant: OVOL2
[bone mineral density qtl 6]: BMND6
{calcium, serum level of}: CASR
?spastic paraplegia 57, autosomal recessive: TFG
{asperger syndrome susceptibility 3}: ASPG3
nephrotic syndrome, type 5, with or without ocular abnormalities: LAMB2
cataract 12, multiple types: BFSP2
follicle-stimulating hormone deficiency, isolated: FSHB
pigmented nodular adrenocortical disease, primary, 2: PDE11A
radiation sensitivity/chromosome instability syndrome, autosomal dominant: RSCIS
deafness, autosomal recessive 17: DFNB17
charcot-marie-tooth disease, type 4j: FIG4
epilepsy, progressive myoclonic 3, with or without intracellular inclusions: KCTD7
?diamond-blackfan anemia 11: RPL26
mental retardation, autosomal recessive 13: TRAPPC9
hip dysplasia, beukes type: BHD
properdin deficiency, x-linked: CFP
cardiomyopathy, dilated, 1j: EYA4
charcot-marie-tooth disease, type 4b2: SBF2
  Charcot-Marie-Tooth disease, type 4B2 (CMT4B2) is a severe early-onset demyelinating CMT peripheral sensorimotor polyneuropathy. (Orphanet Rare Disease Ontology, Orphanet_99956)
hypogonadotropic hypogonadism 18 with or without anosmia: IL17RD
?cerebellar ataxia, mental retardation, and dysequilibrium syndrome 4: ATP8A2
{obesity, susceptibility to, bmiq10}: FFAR4
metaphyseal dysplasia without hypotrichosis: RMRP
pyridoxamine 5'-phosphate oxidase deficiency: PNPO
  Pyridoxal phosphate-responsive seizures is a very rare neonatal epileptic encephalopathy disorder characterized clinically by onset of severe seizures within hours of birth that are not responsive to anticonvulsants, but are responsive to treatment with pyridoxal phosphate. (Orphanet Rare Disease Ontology, Orphanet_79096)
fibrosis of extraocular muscles, congenital, 2: PHOX2A
